# striatal medium spiny neuron differentiation

Organism: Bos taurus
Source: Gene Ontology annotations
Aspect: biological process
Evidence codes: IEA electronic annotation

The process in which a relatively unspecialized cell acquires specialized features of a medium spiny neuron residing in the striatum.

Genes annotated directly (1):
- INHBA (inhibin subunit beta A): involved in, IEA

Identifier: GO:0021773
Synonyms: medium-sized spiny neuron differentiation; striatal MSN differentiation
Parent terms: is a forebrain neuron differentiation; is a GABAergic neuron differentiation; part of striatum development
